Organism: Mus musculus
Source: Enrichr library miRTarBase 2017
Set type: experimentally supported targets of a microRNA
Resource: http://mirtarbase.mbc.nctu.edu.tw/

Genes (24):
- Bicd2 (BICD cargo adaptor 2)
- Ccdc121 (coiled-coil domain containing 121)
- Coro1a (coronin, actin binding protein 1A)
- Cplx2 (complexin 2)
- Cyp1a2 (cytochrome P450, family 1, subfamily a, polypeptide 2)
- E2f1 (E2F transcription factor 1)
- Emilin2 (elastin microfibril interfacer 2)
- ERVFRD-1
- Ets2 (Ets proto-oncogene 2, transcription factor)
- Fam168b (family with sequence similarity 168, member B)
- Fosl2 (fos-like antigen 2)
- Gns (glucosamine (N-acetyl)-6-sulfatase)
- Cpd (carboxypeptidase D)
- Hspb6 (heat shock protein family B (small) member 6)
- Igf2bp3 (insulin-like growth factor 2 mRNA binding protein 3)
- Itga9 (integrin alpha 9)
- Mmp9 (matrix metallopeptidase 9)
- P2ry1 (purinergic receptor P2Y, G-protein coupled 1)
- Prickle2 (prickle planar cell polarity protein 2)
- Serpine1 (serine (or cysteine) peptidase inhibitor, clade E, member 1)
- Spry4 (sprouty RTK signaling antagonist 4)
- Tmem236 (transmembrane protein 236)
- Unc5c (unc-5 netrin receptor C)
- Zzz3 (zinc finger, ZZ domain containing 3)

Set: mmu-miR-320-3p
